Organism: Canis lupus familiaris
Source: Gene Ontology annotations
Aspect: cellular component
Evidence codes: IBA biological aspect of ancestor; IEA electronic annotation; ISS sequence or structural similarity

Genes annotated directly (2):
- PAXX: part of, IBA; IEA
- PRKDC (protein kinase, DNA-activated, catalytic subunit): part of, ISS

Genes annotated directly: part of, IEA (4):
XRCC4, XRCC5, LIG4, XRCC6

Further genes annotated to more specific terms (1):
- NHEJ1

GO term: nonhomologous end joining complex
A protein complex that plays a role in DNA double-strand break repair via nonhomologous end joining. Such complexes typically contain a specialized DNA ligase (e.g. Lig4 in eukaryotes) and one or more proteins that bind to DNA ends.
Identifier: GO:0070419
Synonyms: NHEJ complex; non-homologous end joining complex
Parent terms: is a intracellular protein-containing complex; is a DNA repair complex
Child terms with annotated genes: DNA-dependent protein kinase-DNA ligase 4 complex (5); DNA ligase IV complex (3)
